# PMC3102668-pone.0019774.s021.xls-LT6 Vs LT5-down Regulation-Human Gene

Organism: Homo sapiens
Source: Enrichr library Rummagene signatures
Set type: gene sets mined from supplementary tables of open-access papers
Resource: https://rummagene.com/

Labelled down (157):
ABCG2, ACVR1, ADAM10, AGA, AMPD1, ANAPC7, APOE, APP, APPL1, ARHGEF11, ATP1A1, ATP1B4, ATP2A2, ATP6V1A, B3GNT5, BIRC3, BMPR1A, BUB3, CA3, CACNA2D1, CALCRL, CASK, CAV1, CAV2, CD34,
CD47, CD81, CD9, CDH5, CDK4, CFH, CHST14, CHST15, CHSY1, CKS1B, CLDN5, CLTC, COL11A1, CPE, CRK, CUL7, CXCL12, CYBA, CYP39A1, DCN, DDOST, DNMT1, E2F1, EFNA1, EGF,
EHMT2, ENPEP, EP300, FGD1, FST, FUCA2, FZD6, GANAB, GCNT1, GLO1, GNAS, GPD1, GPI, GUCY1B1, GUSB, HADH, HDAC2, HERC1, HERC2, HIF1A, HMGB1, HMOX1, HSP90AA1, HSP90AA4P, HSPA5,
HYAL2, IL13RA1, ITGA6, ITGB1, ITGB3, JAG1, JUP, KIT, L2HGDH, LNPEP, LRRK2, LYN, M6PR, MAGED1, MAGI3, MAN1A1, MAP3K7, MCM3, MCM4, MEF2C, MMP14, MMP2, MSN, MYH2, MYL11,
NCSTN, NDST2, NEO1, NOTCH2, NPR1, NR3C1, NTN1, OGT, ORC4, OXCT1, PI4KA, PLCB4, PLCE1, PMM1, POLG, PPP3CA, PRKAG3, RAB22A, RAMP1, RDX, RELA, RPS6KA5, RUNX1T1, RXRG, RYR1,
RYR3, SCARB1, SDHD, SEMA4D, SEMA6C, SEMA6D, SERPING1, SFRP4, SGMS1, SGPP1, SH3GLB2, SMAD1, SMAD4, SOX17, SPRY2, SPTLC1, SRC, ST6GALNAC4, STAT2, STMN1, STX16, TFRC, TGFB1, THBS3, TJP1,
TOP3B, TYK2, VCAM1, VCL, VDAC3, VEGFD, YWHAZ

Study: PMC3102668
